Set: Increased Fibroblast Apoptosis MP:0013501
Species: Mus musculus
Database: Enrichr library MGI Mammalian Phenotype Level 4 2024
Set type: genes associated with a phenotype
Resource: http://www.informatics.jax.org/

Genes (31):
Arhgap1 Aurkb Babam2 Bcl2l11 Birc6 Btrc Ccdc47 Cflar Dkc1 Eloa Gnl3 Gpx7 Ikbkb Ikbkg Ing1 Lzts1 Mapkap1 Atr Ncoa6 Nfe2l2 Npm1 Plp2 Rad54l2 Raf1 Rb1cc1
Sesn2 Skp2 Sod1 Tnip1 Tsnax Usp22
